2-(omega-methylthio)alkylmalate dehydratase activity
Arabidopsis thaliana, Gene Ontology annotations

Catalysis of the reactions: a 2-(omega-methylsulfanyl)alkylmalate = a 2-(omega-methylsulfanyl)alkylmaleate + H2O and a 3-(omega-methylsulfanyl)alkylmalate = a 2-(omega-methylsulfanyl)alkylmaleate + H2O.

Identifier: GO:0120528
Parent terms: is a hydro-lyase activity
Aspect: molecular function
Evidence codes: EXP inferred from experiment; IEA electronic annotation

Genes annotated directly (3):
- IIL1 (isopropyl malate isomerase large subunit 1): enables, EXP PMID:19597944; IEA
- IPMI2 (isopropylmalate isomerase 2): enables, EXP PMID:19597944; IEA
- IPMI1 (isopropylmalate isomerase 1): enables, EXP PMID:19597944; IEA
